Organism: Candida parapsilosis CDC317
Source: Gene Ontology annotations
Aspect: molecular function
Evidence codes: ISM sequence model

Genes annotated directly (1):
- tR(CCU)1: enables, ISM PMID:9023104

GO term: AGG codon-amino acid adaptor activity
A triplet codon-amino acid adaptor activity that recognizes an AGG codon.
Identifier: GO:0033448
Parent terms: is a triplet codon-amino acid adaptor activity
